PMC10531449__F3
Homo sapiens, Harmonizome dataset PFOCR Pathway Figure Associations 2024

Transcriptomics of Canine Inflammatory Mammary Cancer Treated with Empty Cowpea Mosaic Virus Implicates Neutrophils in Anti-Tumor Immunity (Pathway Figure Optical Character Recognition, )

Study: PMC10531449
Link: https://pfocr.wikipathways.org/figures/PMC10531449__F3.html
Set type: pathway
Association: protein-pathway associations extracted from figures in published literature
Measurement: association by literature curation

Genes (9):
- TH (tyrosine hydroxylase)
- LCN2 (lipocalin 2)
- COIL (coilin)
- MAFK (MAF bZIP transcription factor K)
- TAB2 (TGF-beta activated kinase 1 (MAP3K7) binding protein 2)
- FADD (Fas associated via death domain)
- ELL (elongation factor for RNA polymerase II)
- NEB (nebulin)
- TAB3 (TGF-beta activated kinase 1 (MAP3K7) binding protein 3)
